mitochondrial tRNA processing
Mus musculus, Gene Ontology annotations

The process in which a pre-tRNA molecule is converted to a mature tRNA, ready for addition of an aminoacyl group, in the mitochondrion.

Identifier: GO:0090646
Parent terms: is a mitochondrial RNA metabolic process; is a mitochondrial RNA processing; is a tRNA processing
Child terms with annotated genes: mitochondrial tRNA modification (11); mitochondrial tRNA 5'-end processing (3); mitochondrial tRNA 3'-end processing (4)
Aspect: biological process
Evidence codes: IEA electronic annotation; ISO sequence orthology; ISS sequence or structural similarity

Genes annotated directly (1):
- Trmt10c (tRNA methyltransferase 10C, mitochondrial RNase P subunit): involved in, ISS; IEA; ISO

Further genes annotated to more specific terms (13):
Mettl8 Prorp Trub2 Trit1 Rpusd4 Trnt1 Mto1 Trmu Elac2 Hsd17b10 Trmt5 Cdk5rap1 Gtpbp3
